# oocyte/zygote/embryo maturation arrest 2

Organism: Homo sapiens
Source: Rat Genome Database disease ontology annotations
Evidence codes: IAGP association of genotype and phenotype

An oocyte/zygote/embryo maturation arrest that is characterized by female infertility due to oocyte maturation arrest with various meiotic spindle defects and that has material basis in heterozygous or homozygous mutation in the TUBB8 gene on chromosome 10p15.3.

Genes annotated directly (1):
- TUBB8 (tubulin beta 8 class VIII): IAGP from ClinVar; IAGP from OMIM; IAGP from ClinVar PMID:25741868; 2 more

Identifier: DOID:0061304
Synonyms: oocyte maturation defect 2; OOMD2; OZEMA2
Parent terms: is a autosomal dominant disease; is a autosomal recessive disease; is a oocyte/zygote/embryo maturation arrest; is a Female Infertility
